Hemosiderosis
Homo sapiens, Enrichr library Rare Diseases GeneRIF ARCHS4 Predictions

Set type: genes associated with a disease
Resource: https://www.ncbi.nlm.nih.gov/gene/about-generif

Genes (200):
A1CF, A2M, ABTB1, ACAA1, ACSL1, ADAM8, ADGRE5, AGFG2, AGT, AHSG, AKNA, ALB, ALOX5, AMBP, ANG, APOB, APOBR, APOH, APOL6, AQP9, ARAP1, ARHGAP27, ARHGAP30, ARHGAP45, ARRB2,
ARSA, ASGR1, ASGR2, ATG16L2, ATRN, BCL3, BCL6, C1QC, C1RL, C2, C3, C4A, C5, C5AR1, CCR1, CD14, CD4, CD68, CFB, CFI, CHST15, CORO1A, CP, CPPED1, CSF2RB,
CTDSP1, CTSA, CTSS, CTSZ, CXCL16, CXCR1, CYP27A1, CYP4F3, CYTH1, CYTH4, DTX3L, EFHD2, F10, F11, F2, F5, FCGR3A, FCGRT, FGL1, FGR, FMNL1, FPR1, GAA, GBP2, GK,
GMIP, GNAI2, GNS, GPSM3, GPX3, GRN, H6PD, HCK, HCLS1, HGD, HLA-C, HLA-E, HNF4A, HNMT, IFI30, IFNGR2, IGF2R, IL13RA1, IL17RA, IL6R, IRF9, ITGAX, ITIH2, ITIH3, ITM2B,
KCNQ1, KHNYN, LAMP1, LAPTM5, LILRA6, LILRB2, LILRB3, LITAF, LRP10, LRRC25, LYN, MAN1A1, MAN2B1, MAPK13, MGAT1, MLXIPL, MST1, MVP, MYO1F, MYO9B, NADK, NCF1, NCF1B, NCF2, NFAM1,
NINJ1, NLRC5, NPL, NUCB1, OSCAR, PAH, PIK3R5, PILRA, PLCB2, PLEKHM1, PLEKHO2, POR, PPM1M, PPP1R18, PRKCD, PROC, PSAP, PTAFR, RASSF5, RHOG, RIN3, RPS6KA1, RPS6KA3, RXRA, SBNO2,
SECTM1, SELENOP, SELPLG, SERPINA1, SERPINA5, SERPINA7, SERPIND1, SERPINF2, SIGLEC9, SIPA1, SIRPA, SLC11A1, SLC15A3, SLC43A2, SLCO2B1, SMAP2, SNTB1, SPI1, STAT3, STAT6, STK40, STXBP2, SUN2, SUSD6, TAP1,
TCIRG1, TEP1, TFEB, TGFB1, TGFBR2, TGOLN2, THEMIS2, TLR2, TMBIM1, TMEM127, TMEM176B, TMT1A, TNFRSF14, TNFRSF1A, TNFRSF1B, TOM1, TPP1, TRAPPC14, TYMP, UGT2B10, VASP, VSIR, WAS, WDR81, ZDHHC18
